Gene list: Leucine-rich repeat, typical subtype
Species: Homo sapiens
Database: Harmonizome dataset InterPro Predicted Protein Domain Annotations
Link: https://www.ebi.ac.uk/interpro/entry/IPR003591
Set type: protein domain
Association: protein-protein domain associations by sequence similarity to domain signatures
Measurement: association by computational motif search

Genes (132):
ADGRA2 ADGRA3 AMIGO1 AMIGO2 CHAD CHADL CNOT6 CPN2 DCN FLII FLRT1 FLRT2 FLRT3 FMOD GP1BA GP5 IGFALS IGSF10 ISLR ISLR2 LGI1 LGI2 LGI3 LGI4 LGR4
LGR5 LGR6 LINGO1 LINGO2 LINGO3 LINGO4 LRCH1 LRCH2 LRCH4 LRFN1 LRFN2 LRFN3 LRFN4 LRFN5 LRG1 LRIG1 LRIG2 LRIG3 LRIT1 LRIT2 LRIT3 LRRC15 LRRC2 LRRC24 LRRC26
LRRC27 LRRC28 LRRC3 LRRC32 LRRC37A LRRC37A2 LRRC37A3 LRRC38 LRRC39 LRRC3B LRRC3C LRRC4 LRRC40 LRRC47 LRRC4B LRRC4C LRRC57 LRRC58 LRRC70 LRRC8A LRRC8B LRRC8C LRRC8D LRRC8E LRRD1
LRRK1 LRRK2 LRRN1 LRRN2 LRRN3 LRRN4 LRRTM1 LRRTM2 LRRTM3 LRRTM4 LRTM1 LRTM2 LRWD1 LUM MFHAS1 MXRA5 NRROS NYX OMD OMG OPTC PHLPP2 PIDD1 PKD1 PODN
PODNL1 PXDN PXDNL RSU1 RTN4R RTN4RL1 RTN4RL2 RXFP1 RXFP2 SCRIB SHOC2 SLIT1 SLIT2 SLIT3 SLITRK1 SLITRK2 SLITRK3 SLITRK4 SLITRK5 SLITRK6 TLR2 TLR3 TLR4 TLR5 TLR7
TLR8 TLR9 TPBG TPBGL TRIL TSKU VASN
